# myoclonus

Organism: Mus musculus
Source: Mouse Genome Informatics, Mammalian Phenotype annotations of single-gene genotypes

involuntary shock-like contractions, variable in rhythm and amplitude, followed by relaxation, of a muscle or a group of muscles; generally due to a central nervous system lesion

Genes whose perturbation gives this phenotype (32):
- Aldh5a1 (aldhehyde dehydrogenase family 5, subfamily A1): Aldh5a1<tm1Kmg>/Aldh5a1<tm1Kmg> PMID:11544478
- Arx (aristaless related homeobox): Arx<tm1.1Jno>/Y PMID:19587282; Arx<tm1.1Jno>/Arx<tm1.1Jno> PMID:19587282; Arx<tm5Kki>/Y PMID:28602636; 1 more
- Atxn7 (ataxin 7): Atxn7<tm1Hzo>/Atxn7<+> PMID:12575948
- Bsn (bassoon): Bsn<tm1Gund>/Bsn<tm1Gund> PMID:12628169
- Cacna2d2 (calcium channel, voltage-dependent, alpha 2/delta subunit 2): Cacna2d2<du-3J>/Cacna2d2<du-3J>; Cacna2d2<tm1Svi>/Cacna2d2<tm1Svi> PMID:15331424
- Cit (citron): Cit<tm1Fdc>/Cit<tm1Fdc> PMID:11086988
- Cstb (cystatin B): Cstb<tm1Rm>/Cstb<tm1Rm> PMID:9806543; Cstb<tm1Rm>/Cstb<tm1Rm> PMID:12934064
- Efhc1 (EF-hand domain (C-terminal) containing 1): Efhc1<tm1Kzy>/Efhc1<tm1Kzy> PMID:19147686; Efhc1<tm1Kzy>/Efhc1<+> PMID:19147686
- Eml1 (echinoderm microtubule associated protein like 1): Eml1<heco>/Eml1<heco> PMID:18562329
- Epm2a (epilepsy, progressive myoclonic epilepsy, type 2 gene alpha): Epm2a<tm1Kzy>/Epm2a<tm1Kzy> PMID:12019206
- Gabra1 (gamma-aminobutyric acid type A receptor subunit alpha 1): Gabra1<tm1.1Geh>/Gabra1<+> PMID:26054439; Gabra1<tm1.1Mjga>/Gabra1<+> PMID:26054439
- Gabrg2 (gamma-aminobutyric acid type A receptor, subunit gamma 2): Gabrg2<tm1.2Rmac>/Gabrg2<+> PMID:33582225
- Gad2 (glutamic acid decarboxylase 2): Gad2<tm1Oba>/Gad2<tm1Oba> PMID:10814732
- Kcna1 (potassium voltage-gated channel, shaker-related subfamily, member 1): Kcna1<tm1Tem>/Kcna1<tm1Tem> PMID:20392939
- Kcnc2 (potassium voltage gated channel, Shaw-related subfamily, member 2): Kcnc2<tm1Rudy>/Kcnc2<tm1Rudy> PMID:11124984
- Kcnj11 (potassium inwardly rectifying channel, subfamily J, member 11): Kcnj11<tm1Sse>/Kcnj11<tm1Sse> PMID:11375491
- Myo5a (myosin VA): Myo5a<d-nBtlr>/Myo5a<d-nBtlr>; Myo5a<d-n2Btlr>/Myo5a<d-n2Btlr>
- Neu1 (neuraminidase 1): Neu1<tm1Adz>/Neu1<tm1Adz> PMID:12023988
- Nhlrc1 (NHL repeat containing 1): Nhlrc1<tm1.2Geno>/Nhlrc1<tm1.2Geno> PMID:22186026
- Nmf31: Nmf31/Nmf31
- nmf391: nmf391/nmf391
- Npas4 (neuronal PAS domain protein 4): Npas4<tm1Ooe>/Npas4<tm1Ooe> PMID:19001414
- Nrp2 (neuropilin 2): Nrp2<tm1.2Mom>/Nrp2<tm1.2Mom> PMID:18657176; Nrp2<tm1.2Mom>/Nrp2<+> PMID:18657176
- nur33: nur33/nur33
- Pcmt1 (protein-L-isoaspartate (D-aspartate) O-methyltransferase 1): Pcmt1<tm1Shs>/Pcmt1<tm1Shs> PMID:9482793
- Plaur (plasminogen activator, urokinase receptor): Plaur<tm1Mlg>/Plaur<tm1Mlg> PMID:12533622
- Ppargc1a (peroxisome proliferative activated receptor, gamma, coactivator 1 alpha): Ppargc1a<tm1Brsp>/Ppargc1a<tm1Brsp> PMID:15454086
- Ppt1 (palmitoyl-protein thioesterase 1): Ppt1<tm1Hof>/Ppt1<tm1Hof> PMID:11717424; Ppt1<tm1Aj>/Ppt1<tm1Aj> PMID:15649713
- Scn8a (sodium channel, voltage-gated, type VIII, alpha): Scn8a<7J>/Scn8a<7J>
- Sgce (sarcoglycan, epsilon): Sgce<tm1Ygl>/Sgce<tm1Ygl> PMID:16099459; Sgce<tm1Ygl>/Sgce<+> PMID:22040906
- Slc7a10 (solute carrier family 7 (cationic amino acid transporter, y+ system), member 10): Slc7a10<tm1Dgen>/Slc7a10<tm1Dgen> PMID:16026768
- Snap25 (synaptosomal-associated protein 25): Snap25<tm2Mcw>/Snap25<tm2Mcw> PMID:15470145

Identifier: MP:0000243
Parent terms: is a muscle spasm; is a convulsive seizures
